Organism: Bos taurus
Source: Gene Ontology annotations
Aspect: biological process
Evidence codes: IEA electronic annotation

Genes annotated directly (1):
- PAOX (polyamine oxidase): involved in, IEA

Further genes annotated to more specific terms (4):
SMS, SRM, SMOX, AMD1

GO term: spermine metabolic process
The chemical reactions and pathways involving spermine, a polybasic amine found in human sperm, in ribosomes and in some viruses, which is involved in nucleic acid packaging. Synthesis is regulated by ornithine decarboxylase which plays a key role in control of DNA replication.
Identifier: GO:0008215
Synonyms: spermine metabolism
Parent terms: is a polyamine metabolic process
Child terms with annotated genes: spermine biosynthetic process (3); spermine catabolic process (2)
